Set: Oral-facial cleft
Species: Homo sapiens
Database: Enrichr library Rare Diseases GeneRIF Gene Lists
Set type: genes associated with a disease
Resource: https://www.ncbi.nlm.nih.gov/gene/about-generif

Genes (39):
- SUMO1 (small ubiquitin like modifier 1)
- MSX1 (msh homeobox 1)
- IFT38 (intraflagellar transport 38)
- MTHFS (methenyltetrahydrofolate synthetase)
- CPLANE1 (ciliogenesis and planar polarity effector complex subunit 1)
- CYP1A1 (cytochrome P450 family 1 subfamily A member 1)
- FOLR1 (folate receptor alpha)
- MAT1A (methionine adenosyltransferase 1A)
- FTCD (formimidoyltransferase cyclodeaminase)
- FOLH1 (folate hydrolase 1)
- SHMT2 (serine hydroxymethyltransferase 2)
- MAT2B (methionine adenosyltransferase 2 non-catalytic beta subunit)
- FOLR3 (folate receptor gamma)
- AHCY (adenosylhomocysteinase)
- CBS (cystathionine beta-synthase)
- DHFR (dihydrofolate reductase)
- MTRR (5-methyltetrahydrofolate-homocysteine methyltransferase reductase)
- MTR (5-methyltetrahydrofolate-homocysteine methyltransferase)
- EPHX1 (epoxide hydrolase 1)
- MTHFD2 (methylenetetrahydrofolate dehydrogenase (NADP+ dependent) 2, methenyltetrahydrofolate cyclohydrolase)
- GNMT (glycine N-methyltransferase)
- SLC19A1 (solute carrier family 19 member 1)
- TCN2 (transcobalamin 2)
- DDX59 (DEAD-box helicase 59)
- BHMT2 (betaine--homocysteine S-methyltransferase 2)
- MTHFR (methylenetetrahydrofolate reductase)
- BHMT (betaine--homocysteine S-methyltransferase)
- GSTT1 (glutathione S-transferase theta 1)
- PON1 (paraoxonase 1)
- CTH (cystathionine gamma-lyase)
- SHMT1 (serine hydroxymethyltransferase 1)
- TYMS (thymidylate synthetase)
- MTHFD1 (methylenetetrahydrofolate dehydrogenase, cyclohydrolase and formyltetrahydrofolate synthetase 1)
- MAT2A (methionine adenosyltransferase 2A)
- GSTM1 (glutathione S-transferase mu 1)
- ALDH1L1 (aldehyde dehydrogenase 1 family member L1)
- DMGDH (dimethylglycine dehydrogenase)
- IRF6 (interferon regulatory factor 6)
- FOLR2 (folate receptor beta)
